Organism: Homo sapiens
Source: Enrichr library Virus-Host PPI P-HIPSTer 2020
Set type: human proteins that interact, or are predicted to interact, with a virus or viral protein
Resource: http://phipster.org/

Genes (23):
ATM, BRCA1, ELAVL1, FN1, GRB2, NPM1, RB1, RBL1, RBL2, SFN, SRC, STAT1, TAP2, TERF2, TK1, VCAM1, VCP, YWHAB, YWHAE, YWHAG, YWHAH, YWHAQ, YWHAZ

Set: Human papillomavirus type 137 replication protein (gene: E1)
